Organism: Homo sapiens
Source: miEAA, NPInter mature

microRNAs (6):
hsa-miR-129-5p, hsa-miR-1306-3p, hsa-miR-216a-3p, hsa-miR-370-3p, hsa-miR-494-3p, hsa-miR-6893-3p

microRNA set: NONHSAG035201
